Organism: Schizosaccharomyces pombe
Source: Gene Ontology annotations
Aspect: biological process
Evidence codes: IMP mutant phenotype

Genes annotated directly (3):
- abc2 (ATP-binding cassette glutathione S-conjugate transporter Abc2): involved in, IMP PMID:20937798
- abc4 (vacuolar phytochelatin and glutathione S-conjugate ABC family transmembrane transporter Abc4): involved in, IMP PMID:20937798
- hmt1 (vacuolar phytochelatin and glutathione S-conjugate ABC family transmembrane transporter Hmt1): involved in, IMP PMID:19001374; IMP PMID:20937798

GO term: phytochelatin 2 import into vacuole
The directed movement of phytochelatin 2 (PC2) into the vacuole. Phytochelatin 2 is a glutathione-related peptide composed of (gamma-Glu-Cys)n-Gly where n=2, and where the Glu and Cys residues are linked through a gamma-carboxylamide bond.
Identifier: GO:0036246
Synonyms: PC2 import into vacuole
Parent terms: is a oligopeptide transmembrane transport; is a phytochelatin import into vacuole
